# lacrimal gland adenocarcinoma

Organism: Homo sapiens
Source: Harmonizome dataset DISEASES Text-mining Gene-Disease Association Evidence Scores
Set type: disease
Association: gene-disease associations from automated text-mining of biomedical literature
Measurement: association by text-mining

A lacrimal gland carcinoma that derives_from epithelial cells of glandular origin. (Human Disease Ontology, DOID_298)

Genes (7):
- RPL39 (ribosomal protein L39)
- RPL39L (ribosomal protein L39 like)
- BCL2 (BCL2 apoptosis regulator)
- BIRC5 (baculoviral IAP repeat containing 5)
- MMP2 (matrix metallopeptidase 2)
- BAX (BCL2 associated X, apoptosis regulator)
- MMP9 (matrix metallopeptidase 9)
